Organism: Drosophila melanogaster
Source: Alliance of Genome Resources curated wild-type expression

Genes expressed here (1):
- pyr (pyramus): (embryonic stage 11, RNA in situ) PMID:22609944

Structure: anterior adult midgut progenitor
A cell that is a progenitor of the adult midgut and is part of the anterior embryonic/larval midgut. These cells occupy a basal position in the midgut epithelium and proliferate during larval stages.
Identifier: FBbt:00000450
Parent terms: is a adult midgut progenitor cell; is a anterior endoderm derivative
